schwannomatosis 2
Mus musculus, Alliance of Genome Resources disease annotations

A schwannomatosis that has material basis in germline heterozygous mutation in the LZTR1 gene on chromosome 22q11.2.

Identifier: DOID:0070481
Synonyms: LZTR1-related schwannomatosis; SWN2
Parent terms: is a schwannomatosis
Evidence codes: IEA electronic annotation

Associated genes (1):
- Lztr1 (leucine-zipper-like transcriptional regulator, 1): implicated via orthology, IEA based on LZTR1 (Hsa)
